mitochondrial complex III deficiency nuclear type 3
Rattus norvegicus, Rat Genome Database disease ontology annotations

A mitochondrial complex III deficiency that has material basis in homozygous mutation in the UQCRB gene on chromosome 8q22.

Identifier: DOID:0080112
Synonyms: MC3DN3
Parent terms: is a mitochondrial complex III deficiency
Evidence codes: ISO sequence orthology

Genes annotated directly (1):
- Uqcrb (ubiquinol-cytochrome c reductase binding protein): ISO from OMIM; ISO from ClinVar PMID:25741868
